# L-arginine transmembrane transporter activity

Organism: Bos taurus
Source: Gene Ontology annotations
Aspect: molecular function
Evidence codes: IBA biological aspect of ancestor; IEA electronic annotation

Enables the transfer of L-arginine from one side of a membrane to the other.

Genes annotated directly (4):
- TMEM44 (transmembrane protein 44): enables, IBA
- SLC7A1 (solute carrier family 7 member 1): enables, IBA; IEA
- SLC7A6 (solute carrier family 7 member 6): enables, IBA; IEA
- SLC66A1 (solute carrier family 66 member 1): enables, IBA

Genes annotated directly: enables, IEA (8):
LOC504861, LOC525820, MGC138914, SLC22A2, SLC38A9, SLC47A1, SLC7A2, SLC7A3

Further genes annotated to more specific terms (1):
- SLC25A29 (solute carrier family 25 member 29)

Identifier: GO:0061459
Synonyms: arginine transmembrane transporter activity; L-arginine transporter activity
Parent terms: is a basic amino acid transmembrane transporter activity; is a L-amino acid transmembrane transporter activity
Child terms with annotated genes: high-affinity L-arginine transmembrane transporter activity (1); L-lysine:L-arginine antiporter activity (2)
